GO term: regulation of lymphocyte differentiation
Species: Canis lupus familiaris
Database: Gene Ontology annotations
Description: Any process that modulates the frequency, rate or extent of lymphocyte differentiation.
Identifier: GO:0045619
Parent terms: is a regulation of lymphocyte activation; is a regulation of leukocyte differentiation
Regulates: regulates lymphocyte differentiation
Child terms with annotated genes: regulation of natural killer cell differentiation (4); regulation of B cell differentiation (16); regulation of T cell differentiation (65); negative regulation of lymphocyte differentiation (24); positive regulation of lymphocyte differentiation (46)
Aspect: biological process
Evidence codes: IEA electronic annotation

Genes annotated directly (1):
- IKZF3 (IKAROS family zinc finger 3): involved in, IEA

Further genes annotated to more specific terms (80):
CRTAM, RC3H1, TLR9, MMP14, TBX21, INPP5D, NFAM1, GATA3, FOXN1, PRKDC, ZFP36L1, SFRP1, ATP11C, IL36B, MALT1, RC3H2, NFKBIZ, GLI3, PRDM1, ZMIZ1, HMGB1, ZAP70, SPI1, SYK, NKAP,
AMBRA1, BMP4, RAG1, SOX12, ZNF683, SOX4, RASGRP1, PCK1, DDRGK1, JAK3, LAG3, EP300, GAS6, SMAD7, STAT5A, VSIR, ABL1, PRELID1, CCR2, ASCL2, TMEM131L, SOCS5, TGFB1, ZBTB16, PRKCZ,
RARA, RHOH, A0A8I3NB07, BRD2, SART1, LOXL3, CTLA4, SLAMF8, FOXJ1, PCID2, IHH, FOXO3, IRF1, BCL6, PPP2R3C, CD69, IL27, KCNK18, IL23A, XBP1, TOX, FOXP3, CD27, ZBTB7B, IL4I1,
IL2, FANCA, DUSP10, AP3B1, ANXA1
